Organism: Caenorhabditis elegans
Source: WormEnrichr library Phenotypes WormBase 2018
Set type: genes associated with a phenotype

Genes (37):
rib-2 clk-5 osm-11 T09B4.2 unc-37 dyn-1 unc-64 glp-1 gar-2 tba-9 tpk-1 goa-1 egl-10 clk-6 osm-7 clk-9 unc-43 unc-9 unc-63 unc-73 clk-4 gpb-1 ser-1 unc-34 dop-3
cat-2 chn-1 lag-2 clk-10 cav-1 unc-76 unc-16 unc-10 clk-3 clk-1 dgk-1 clk-7

Gene set: activity level variant WBPhenotype:0000641
